Organism: Homo sapiens
Source: ChEA3 tissue library, adipose
Content: genes co-expressed with the factor in samples of this tissue

Co-expressed genes (300):
NIP7 RAN TWNK ALG2 NUFIP1 CCT2 PDIA6 INTS13 CCNE1 DNAAF2 PRMT6 TARS1 NIPA2 CCT6A SSR3 RPP40 LRRC59 SHLD3 CCT3 NUDT11 GTPBP4 RPF2 MINPP1 TSR1 DCAF13
SRPRB PUS3 PPAT C8orf48 ABCE1 ZFP69B DEPDC7 EPRS1 ELOVL4 PGAM1 RARS1 UCK2 TFB1M IKBIP RUVBL1 METAP1 YIPF5 MANF REXO4 CLP1 CHD1L TAF9 SRXN1 CENPS TOMM34
CHST10 NOP2 TBL2 GTF2F2 SMIM13 FAF2 ALG1 CCT7 DPCD MSL3B SARS1 NSF SPDL1 SEC61A1 UTP18 PIGW EEF1E1 DDX31 DDX20 CDK7 RRS1 GRSF1 WDR46 HARBI1 MINAR1
NOP16 LRRC42 RPL26L1 SHMT2 CCT8 PHF23 THG1L COPB2 CISD1 TLCD3A C14orf119 FANCB JPT1 WDCP BAG2 IARS1 COPB1 HSPA13 EIF2S1 SPATA31H1 TIGAR ZNF749 OGFOD1 SAMD15 ALDH18A1
POPDC3 DBF4 TXNDC5 PPIL1 ABCF2 AL022067.1 AP1S1 DYNLT2B ZNF416 PARPBP THAP10 OSTC MSANTD3 ULBP3 DSCC1 STIP1 GPX7 LYAR CCT5 MYDGF HSBP1 TXN TRIM61 RPL22L1 KTI12
AEN BLOC1S4 SLC35F2 VDAC1 ZMYND19 MORF4L2 FAM86JP NANP CCT4 TIPRL COPS8 SEC13 YARS1 PINX1 NPM1 ZNF425 SLC35B2 TMEM263 RAE1 CENPW P4HA1 POP1 NCS1 TPI1 TRIAP1
EIF2S2 NIFK TMEM177 GEMIN7 PARS2 PAK1IP1 FKBPL TEX30 PDLIM4 EIF3B ARSJ ZNF229 NME1 EIF3I RPN2 KNSTRN PPP1R14B SMG8 DPY19L1 TFB2M POLR3G SPINDOC TPBG CBX8 MAK16
ZW10 CHAC2 NAT14 STEAP1B BZW2 ILF2 NAT1 HIF1A TCTN3 PANX1 CKAP4 CALU REXO2 IPO7 HSPD1 NPM3 PRDX4 C1QBP FKBP14 MTFR1 C4orf46 S100A16 IL17RB NUDCD1 ZBED8L
SLC25A15 CALR ENTR1 ZBTB9 MAP6D1 PIH1D2 LRRC8E AGPAT5 ZSWIM3 PAICS MARS1 MAD2L1BP TOR1A ADO ERGIC1 TNFRSF10B SIGMAR1 PTDSS1 GON7 FIBP PDSS1 GLO1 SWI5 FARSB TIMM17A
DDOST SRP72 RPL32P29 RPN1 MND1 MED20 SERPINH1 FUCA2 AP2S1 TWF1 GARS1 C8orf88 EIF5A COPG1 FBXW9 GTF2H3 PREP CISD2 IL12A MAPK6 POGLUT2 PLIN3 PSMA5 RAB34 RP11-598P20.3
LMAN1 SFXN1 SLC16A1 GZF1 ARF4 YAE1 NTMT1 HMGB3 CARNMT1 RLIG1 SLC1A1 IPO4 ERCC2 PRMT3 KBTBD6 APTX POLR3B CCDC43 FAS KDELR2 KCTD17 VAX2 MRPL17 NIPSNAP1 PDCD11
CCIN SEC23A TBCC GPX8 WNT5A CDK4 DPH2 HYLS1 VEPH1 WRAP53 UBFD1 MRGBP ANKRD34A MTHFD2 RTN4IP1 SRPK1 SEC61G DTD1 DYNC1LI1 CFAP300 FAM216A COLGALT1 SNRNP40 TPMT CEP15

Transcription factor: ZNF239 (zinc finger protein 239)
